Organism: Homo sapiens
Source: ChEA3 tissue library, lymphatic
Content: genes co-expressed with the factor in samples of this tissue

Co-expressed genes (300):
PLCL2, LAX1, PDCD4, PNRC2, ZNF101, AGGF1, SP140, DHFR2, ZFP62, METTL14, PTPRJ, NXPE3, SPDYA, TUNAR, TRIM52, RP11-318A15.7, NCKAP1L, DNAJC14, PRKCB, GABPA, AC007318.5, EIF1P3, ARHGAP25, CHMP7, RBM8B,
DCAF17, HNRNPA1L3, DAP3P2, RPL18AP3, THUMPD1, RP1-241P17.4, CARD11, CCDC42, RP11-305B6.1, AC079776.4, SUMO2P7, ZNF184, AC090498.1, ZSCAN12, ZNF804A, EMB, OMA1, RP4-613B23.5, XXBAC-BPG181M17.5, ABCD1P4, RP11-181C21.4, TXLNB, PPP4R3A, TPT1P12, RILPL2,
BOD1L1, DDX46, RPL14P1, RPL7P9, EFCAB14P1, EIF4HP1, UBXN7, YTHDC1, ATRX, SUMO2P3, WDR5B, RPS10-NUDT3, IL24, CNTRL, MORC3, ZSCAN29, C22orf46P, SNRPCP3, FABP5P1, FCMR, SF3B1, GRIK3, SUMO2P4, TRIM39, WIPF1,
TOP2B, KRIT1, ARID4A, BCL2, BNIP3P9, ZNF836, ANKHD1, AC009963.5, GDF11, WDR82, RP3-347M6.1, TRIM60P18, CTD-2245F17.3, UIMC1, RP11-111F16.2, CRLF3, RPL7P1, HNRNPH1, RSBN1L, ZNF551, DDX6, OR7E46P, EPB41, SPMIP4, EPC2,
ZDHHC2, PHIP, PGGT1B, CTD-2410N18.5, NIPA1, CLEC20A, RPL22, MAGEE1, ZBED5, LBH, TCEANC2, RPL7P23, FAM3C2P, RP11-876N24.1, IKZF3, SLC25A53, NFYA, NOL8, CDC40, SLTM, PPWD1, NPM1P27, RANBP6, NIN, ZFP14,
RINL, SUDS3, SOX11, PRP4K, HMGN1P37, PLEKHA2, ZNF671, HNRNPA1P9, ZBTB44, TAB3, FUNDC2P2, ZNF256, GAPT, HNRNPA1P6, RPL21P129, HDAC9, EIF2S3, STK4, EIF4A1P3, TRIM69, HCLS1, CTC-260E6.2, TADA2B, FAM177B, PPP4R3B,
PDCL3P4, ZNF525, DDX27, AC092106.2, ZNF439, APPL1, HNRNPA1, ABI1, VHL, ZNF480, ETS1, PHF14, DNAJB14, TLR10, RAB39B, IL5RA, ADAMTS7P4, ARL4AP2, STK17A, NCK2, ZBTB14, ZNF737, DOCK11, ANP32A, RP11-756G12.1,
ZNF641, RPL39P5, SIRT1, ZNF211, HNRNPA1P13, CEP162, MS4A8, PGBD2, RP11-471L13.3, ZNF610, MEX3C, EPM2AIP1, RPL23AP52, PPP1R17, IPO7P2, HNRNPA1P43, SUZ12, PIP4K2A, PPM1B, ZNF253, ZNF33A, CTD-2207O23.3, ING1, ZNF510, PPIAP22,
RPL22P18, VTI1BP1, MSL2, ZNF594, RP11-134F2.7, ZNF564, THAP12, TNFAIP8, HNRNPA1P16, METTL16, RBM12B, BTN3A3, ZNF589, RP11-570P14.1, TLK2, RPL23AP82, KLHL14, PRPF3, CCDC191, ARID4B, NPM1P25, MRPS9, ZNF12, HNRNPA1P20, FBXO11,
ZNF397, PRPF38B, ERCC5, CYLD, DYRK2, IFNAR2, FNBP4, MFHAS1, ZNF813, INTS2, RPL12P16, ZNF182, ZNF24, INTS6L, MAP3K1, HNRNPA1P28, TRIM44, ZNF623, BTK, HNRNPA1L2, RP11-175E9.2, GALNT8, ALOX15P2, BANK1, HNRNPU,
POLR2B, CTD-2192J16.20, ZNF821, TASL, SLU7, CYBB, RP11-10G12.2, CEP120, TMEM151B, AKAP10, RP11-488L18.4, ZNF417, ZNF566, ERBIN, RBAK, KLRK1, CREBZF, RP11-1029F8.1, SEPTIN7, CTD-2298J14.1, DZANK1, CEPT1, RP11-619A10.1, RSF1, FAM13B,
MTMR4, GRK3, ARAP2, ATP2B1, PCMTD1P7, CLUHP3, CDCA7L, GPATCH2L, POGLUT1, PTMAP1, USP7, RALGPS2, RP11-113D6.3, LTO1, RP11-710M11.1, ATG4C, ARL4C, CTD-2062F14.2, MTRF1, DRC5, RP11-64B16.2, CLLU1-AS1, RP11-729L2.2, CDK13, OSBPL11

Transcription factor: ZBTB1 (zinc finger and BTB domain containing 1)
